ZSCAN16 (zinc finger and SCAN domain containing 16)
Homo sapiens, ChEA3 tissue library, osteoblast

Content: genes co-expressed with the factor in samples of this tissue

Co-expressed genes (300):
PARD6A, ZNHIT3, PI3, POLR1H, ECSCR, ENHO, RPL39L, RP11-452G18.2, TREM2, CCM2L, RPA3, BEX2, PFDN4, TMEM256, MESP1, SMDT1, CKS2, RBP7, TMEM160, CCL11, GPR87, SERPINB4, NUP37, PECAM1, CRYBG2,
RPL39, CCDC63, OIP5, TMSB15B, PSMA2, COPS9, HINT2, MRPS22, RPS18, SURF2, RPS23, DEFT1P, MRPL27, TIMM8B, COA1, RPL41, SNRPG, RPP30, GNGT2, TNNI3, COX7B, KRABD1, NDUFA2, NAA38, TOMM5,
CHAC2, RPS15A, MRPL51, RNASEH2C, BLOC1S1, UQCC2, RBX1, RPL32, RXRG, GKAP1, EXOSC1, DEFA1, ITGA2B, CENPQ, PTTG1, MRPL16, DCXR, CKLF, NDUFB7, ITGAE, FAM229B, SETD9, CENPW, LAMTOR4, MRPS23,
SPA17, LSM3, TMEM52, COX7A2, ITGB3BP, LSM5, TZMP1, UQCRQ, COX5B, PXMP2, SMIM26, PCLAF, RHOV, RPL30, ROMO1, THYN1, HHATL, MRPL46, SNAPC5, CSF2, SARNP, ANAPC10, COX6A1, BCL2A1, STRA13,
ELOB, COA3, DPY30, HAUS1, MRPL33, GCHFR, MRPL52, RPS2P46, CATSPER1, DHDH, RPL31, NDUFB6, COA4, HIKESHI, UQCRH, KRT222, SIVA1, MRPL54, GON7, RANGRF, NSMCE4A, FMC1, BOLA2B, MRPL1, CWC15,
NUP35, AC090498.1, UQCR10, NDUFB11, C5orf63, PSMB1, CLPSL1, TMEM14B, H2BC9, HSCB, SAC3D1, MND1, EMC3-AS1, NFU1, LAGE3, MAIP1, RPL37A, IFI27L1, MRPL22, CCL3, PFDN6, RBMX2, CENPN, RPS17, CHCHD5,
PTRHD1, PPIH, CENPM, MRPL47, MRPL18, BAD, TRIAP1, MRPL53, C16orf95, ISG20, COCH, LRR1, NDUFV2, DDT, ZSWIM7, UXT, RNF181, ACYP1, MRPL13, PFDN5, SURF1, UBL5, NDUFB5, FAM241B, ATP5PO,
NDUFA13, MRPL57, H2AC25, POLB, S100A8, MRPS31, ZNF3, MRPL40, C12orf57, CCDC167, NDUFAB1, HMSD, YBEY, MED30, TMSB15A, COX14, KRT78, MRPS17, RPP21, ZNF593, TOMM6, NDUFB8, MRPL23, NDUFS6, SCAND1,
APOC1, PAM16, NT5C3B, SF3B6, COA5, POLR2H, LCE1C, TPRKB, TMEM126A, ZMAT5, POLR2G, COX6B1, EID2B, B9D1, UQCRFS1, RPS27, CISD1, RP11-613M5.2, NEURL3, RPS29, PSPHP1, LSM6, ADGRE1, ATP5MJ, COX7C,
HINT1, CNFN, UQCC3, PHF5A, RPL36A, EXOSC3, UQCC5, GADD45GIP1, PSMB10, ETNPPL, MED6, SNRPC, CDC26, BID, NDUFA12, SF3B5, SPATA24, DUT, MRPS14, ANAPC11, RP11-345J4.5, CH17-472G23.2, SNRPD2, RPL34, RPL26L1,
PTPMT1, ATP5MG, H3C8, MTHFS, ANKRD39, NDUFB1, IFI27, C22orf39, NUDCD2, ATP5PD, FAM216A, NUP62CL, NUDT1, CDKN3, CIAO2A, MRPL14, NDUFB3, NDUFA1, RPS24, NDUFA6, NDUFB4, VCF2, PTRH2, C19orf81, AC012314.1,
AC012314.2, AC012314.3, AC012314.4, AC012314.5, AC012314.6, SCNM1, NTHL1, SELENOK, PSMG2, LGALS4, RAB5IF, POLR2I, RLN2, NSMCE2, ECEL1P1, MRPS21, KGD4, GLS2, RPS13, RP11-44M6.3, POP5, ARHGEF39, GNA15, UBE2T, PDYN
